triglyceride binding
Xenopus laevis, Gene Ontology annotations

Binding to a triester of glycerol.

Identifier: GO:0017129
Synonyms: triacylglycerol binding
Parent terms: is a lipid binding
Aspect: molecular function
Evidence codes: ISS sequence or structural similarity

Genes annotated directly (1):
- fitm2.L (fat storage-inducing transmembrane protein 2 L homeolog): enables, ISS
